# regulation of protein phosphorylation (GO:0001932)

Organism: Caenorhabditis elegans
Source: WormEnrichr library GO Biological Process AutoRIF
Set type: genes linked to the term through PubMed papers that mention both

Genes (45):
- aak-2 (5'-AMP-activated protein kinase catalytic subunit alpha-2)
- air-2 (Aurora/IPL1-related protein kinase 2)
- akt-1 (Serine/threonine-protein kinase akt-1)
- amx-2 (monoamine oxidase)
- atf-7 (Transcription factor atf-7)
- brc-1 (Breast cancer type 1 susceptibility protein homolog;RING-type E3 ubiquitin transferase BRCA1)
- cbs-2 (Putative cystathionine beta-synthase cbs-2)
- cebp-1 (CCAAT/enhancer-binding protein homolog 1)
- cul-2 (Cullin-2)
- daf-7 (Dauer larva development regulatory growth factor daf-7)
- dop-3 (Dopamine receptor 3)
- efk-1 (Eukaryotic elongation factor 2 kinase)
- elt-2 (Transcription factor elt-2)
- epg-2 (Ectopic P granules protein 2)
- F46C5.9 (WD_REPEATS_REGION domain-containing protein)
- goa-1 (Guanine nucleotide-binding protein G(o) subunit alpha)
- grk-2 (G protein-coupled receptor kinase 2)
- gsk-3 (Glycogen synthase kinase-3)
- gtbp-1 (Ras GTPase-activating protein-binding protein gtbp-1)
- ham-1 (Stork-head box protein ham-1)
- him-6 (RecQ-like DNA helicase blm-1)
- lab-1 (Long arms of the bivalent protein 1)
- let-23 (Receptor tyrosine-protein kinase let-23;receptor protein-tyrosine kinase)
- lig-4 (DNA ligase IV)
- lrr-1 (PIF1/LRR1 pleckstrin homology domain-containing protein)
- mtl-1 (Metallothionein-1)
- nca-2 (Ion transport domain-containing protein)
- ncr-1 (NPC intracellular cholesterol transporter 1 homolog 1)
- nipi-3 (Protein nipi-3)
- ogt-1 (UDP-N-acetylglucosamine--peptide N-acetylglucosaminyltransferase;protein O-GlcNAc transferase)
- oxi-1 (Ubiquitin-protein ligase E3B)
- pdk-1 (3-phosphoinositide-dependent protein kinase 1)
- pgl-1 (Guanyl-specific ribonuclease pgl-1)
- pkc-3 (Protein kinase C-like 3)
- pmk-1 (Mitogen-activated protein kinase pmk-1)
- rsks-1 (Ribosomal protein S6 kinase beta)
- sepa-1 (Protein sepa-1)
- ser-1 (G-protein coupled receptors family 1 profile domain-containing protein)
- sir-2.1 (NAD-dependent protein deacetylase sir-2.1)
- skn-1 (BZIP domain-containing protein;Protein skinhead-1)
- ubxn-3 (UBX domain-containing protein 3)
- ufd-1 (Ubiquitin fusion degradation protein 1 homolog)
- unc-77 (Sodium leak channel NALCN)
- xpf-1 (DNA repair endonuclease XPF)
- Y82E9BR.3 (ATP synthase c subunit)
